GO term: negative regulation of toll-like receptor signaling pathway
Species: Bos taurus
Database: Gene Ontology annotations
Description: Any process that stops, prevents, or reduces the frequency, rate, or extent of toll-like receptor signaling pathway.
Identifier: GO:0034122
Synonyms: negative regulation of TLR signaling pathway; negative regulation of toll-like receptor signalling pathway
Parent terms: is a negative regulation of immune system process; is a negative regulation of signal transduction; is a regulation of toll-like receptor signaling pathway
Regulates: negatively regulates toll-like receptor signaling pathway
Child terms with annotated genes: negative regulation of MyD88-dependent toll-like receptor signaling pathway (1); negative regulation of MyD88-independent toll-like receptor signaling pathway (1)
Aspect: biological process
Evidence codes: IBA biological aspect of ancestor; IEA electronic annotation; ISS sequence or structural similarity

Genes annotated directly (4):
- OTUD4 (OTU deubiquitinase 4): involved in, IBA; IEA
- LGR4 (leucine rich repeat containing G protein-coupled receptor 4): involved in, ISS; IEA
- LRRC14 (leucine rich repeat containing 14): involved in, ISS; IBA; IEA
- GPR108 (G protein-coupled receptor 108): involved in, ISS; IBA

Genes annotated directly: involved in, IEA (7):
CACTIN, TYRO3, GPS2, IRAK3, ARRB2, PDPK1, NFKBIL1

Further genes annotated to more specific terms (2):
SARM1, TGFB1
